Organism: Homo sapiens
Source: ChEA3 tissue library, muscle
Content: genes co-expressed with the factor in samples of this tissue

Co-expressed genes (300):
RP11-586D19.1, HAMP, MOGAT3, NANOG, IZUMO1, NEK5, VWA5B1, KCNG4, MS4A10, MRPS17P1, LRRC74B, CFAP97D1, DDX25, MORN3, CYP4F8, SEC14L6, LCN15, LY9, NLRP12, DNAH9, ACKR2, AP005901.1, ACOXL, RP5-1063M23.3, CFAP221,
PDCD6IPP2, MYCBPAP, ZNF726, LINC02898, AP006285.1, AP006285.2, KLRK1, ZNF665, STRC, NWD1, MEIOC, STMND1, TSLIG3C, RP5-1000K24.2, RP11-526A4.1, AC073333.1, PPP5D1P, ZBTB8B, CNR2, ANKS4B, CIBAR1P2, SLC28A2, TMPRSS11BNL, KLK10, AMD1P4,
ONECUT3, HTRA4, ZNF713, OR7E94P, CCR4, UGT1A1, SDR42E1, C2orf92, RP11-402K9.1, SCART1, NPFFR1, CCDC198, ANKRD62, ZNF430, DISP2, TSPAN10, CYP3A43, ZNF429, PRR19, ANKRD30B, SPP2, SPIB, RHBG, SVOP, AL136097.1,
SCLY, SPIRE2, UNC79, PTPN7, SPN, KIR3DX1, AC017081.1, AC017081.3, AICDA, RP11-153I24.5, CAPS, ZNF675, PLPP2, ZNF674, SYCP1, COX6B2, HERC2P4, BORCS8, TAS2R4, C2orf81, ERICH3, ZNF492, CTRC, BCL2L15, RP11-583F2.1,
ZFP42, TTC6, SAG, CYP1A2, ADAM3A, HTN3, PRAM1, TMEM78, RP11-192H23.4, SLC4A5, ZNF716, ZNF506, ZNF101, DRAXIN, SACK1F, RP11-286N22.8, FAM186A, UGT2B15, SHC4, ATG10, RP11-570L14.1, IL12RB1, CHRNB4, CA5A, CTB-134H23.3,
SLC22A20P, SGK3, CYP2B7P, TERB1, TTC16, CATSPERB, CTCFL, FAM227A, TBC1D30, CASP16P, RP11-47I22.4, LYPD5, AC073065.3, BCAS4, CRYBB2P1, CFAP74, CATSPER2, AGBL4, MCF2L2, XKR5, VSIG1, EPPIN, DNAAF1, ZNF208, LGSN,
GPR26, PRLHR, FAM221A, LRRC57, HMGB1P39, SPATA31C1, EYS, SLC35E3, RP11-15G8.1, COL28A1, TLR10, RP11-52B19.10, BEND2, AC111200.2, GLIPR1L2, CDC20B, LPAL2, HINFP, SH2D3A, PRSS27, PIGL, HRH4, LLNLF-187D8.1, GYG2P1, MEFV,
HSD17B2, ZNF347, ZNF99, ZNF826P, WHAMMP3, MAP3K15, PAAF1, ZNF440, XKR9, TRMT10B, HERC2P5, OTOA, ZNF554, ZNF382, POU5F1B, GSDMA, GTF2IP7, ZNF483, HERC2P8, HCAR1, SLFN12L, AL023875.1, KCNMB1, RP11-307A17.2, KIF6,
ZKSCAN3, ABCB9, ZNF157, TMEM192, NMUR1, AF111168.1, FCRL2, ZNF100, HYKK, CTC-281F24.3, PCDHA9, AC156455.2, ZNF225, SMG1P7, ZNF549, ZNF70, ZNF891, SLC6A20, AGXT, GPALPP1, FFAR1, CIMIP5, NOX5, CCDC27, TRAPPC2,
ZNF774, AP002962.1, CNGB1, SANBR, RP11-566K19.12, RP11-153M7.3, TSSC2, RINL, SLC9A4, HELB, SPATA6L, ITK, KCNV1, TSEN2, RP11-111M22.2, FAAP24, RILPL2, TDRD12, ACBD7, MTO1, TTC22, ZNF26, ZNF493, CCDC158, WDR17,
ZNF383, ZBTB8A, TCAF2, PMCHL1, CREG2, FRRS1L, ALOX12P2, GRHL1, ZNF169, NIBAN3, SFXN2, CLN3, TOGARAM2, CCDC30, CLEC2D, CEACAM8, CHST12, ADGRF1, TMPRSS12, RP11-749H20.3, CYP27C1, MACROD2, ADH4, GFOD2, SLC4A8,
GSG1, C15orf40, ZNF793, ADGRE4P, RP11-2I17.1, RP3-403A15.5, METTL21A, GSTO2, TVP23A, SLC60A1, EFCAB5, LCTL, C4orf36, CASP10, GLRA3, ASZ1, SSTR2, ZNF66, CLCN2, CDKL5, ECT2L, GALR1, RPS6KA5, NME7, ARHGAP15

Transcription factor: CRX (cone-rod homeobox)
